# SUMOylation of DNA replication proteins

Organism: Rattus norvegicus
Source: Reactome, Enrichment Map gene sets
Note: members projected from human orthologs

Genes (42):
Rangap1 Nup214 Nup205 Sumo3 Nup42 Nup88 Sumo2 Ndc1 Aaas Nup153 Top2a Birc5 Pom121 Nup133 Nup43 Ranbp2 Nup210 Nup160 Nup93 Nup35 Tpr Nup62 Nup50 Aurkb Nup155
Top1 Top2b Ube2i Nup37 Nup58 Nup188 Cdca8 Sumo1 Nup107 Pcna Nup98 Pias4 Nup85 Nup54 Rae1 Pias3 Incenp

Identifier: R-RNO-4615885.1
